Organism: Escherichia coli K-12
Source: Gene Ontology annotations
Aspect: molecular function
Evidence codes: IBA biological aspect of ancestor; IDA direct assay; IEA electronic annotation; IMP mutant phenotype; ISM sequence model; RCA reviewed computational analysis

Genes annotated directly (10):
- fdhF (formate dehydrogenase H): enables, IDA PMID:2211698; IEA
- narG (nitrate reductase A subunit alpha): enables, IDA PMID:12910261; IEA
- torA (trimethylamine N-oxide reductase 1): enables, IDA PMID:18163615; IDA PMID:3524687; IEA; ISM PMID:8022286
- msrP (protein-L-methionine sulfoxide reductase catalytic subunit MsrP): enables, IDA PMID:15355966; IEA
- torD (trimethylamine-N-oxide reductase-specific chaperone): enables, IMP PMID:18522945
- paoD: enables, IDA PMID:24498065; IBA
- narZ (nitrate reductase Z subunit alpha): enables, IEA; ISM PMID:2233673
- ydhV (putative oxidoreductase YdhV): enables, IDA PMID:30945846
- torZ (trimethylamine N-oxide reductase 2): enables, IEA; RCA PMID:8919859
- fdhD: enables, IDA PMID:25649206

Genes annotated directly: enables, IEA (8):
- bisC (biotin sulfoxide reductase)
- dmsA (dimethyl sulfoxide reductase subunit A)
- fdnG (formate dehydrogenase N subunit alpha)
- fdoG (formate dehydrogenase O subunit alpha)
- napA (periplasmic nitrate reductase subunit NapA)
- nuoG (NADH:quinone oxidoreductase subunit G)
- ynfE (putative selenate reductase YnfE)
- ynfF (putative selenate reductase YnfF)

GO term: molybdopterin cofactor binding
Binding to a molybdopterin cofactor (Moco), essential for the catalytic activity of some enzymes, e.g. sulfite oxidase, xanthine dehydrogenase, and aldehyde oxidase. The cofactor consists of a mononuclear molybdenum (Mo-molybdopterin) or tungsten ion (W-molybdopterin) coordinated by one or two molybdopterin ligands.
Identifier: GO:0043546
Synonyms: Moco binding
Parent terms: is a binding
